Organism: Homo sapiens
Source: Orphanet rare diseases and associated genes

Associated genes (1):
- SLC16A12 (solute carrier family 16 member 12): disease-causing germline mutation(s), PMID:18304496

Disease: Juvenile cataract-microcornea-renal glucosuria syndrome
A rare autosomal dominant association characterized clinically by juvenile cataract associated with bilateral microcornea, and renal glucosuria without other renal tubular defects.
Identifier: ORPHA:247794
Parent terms: is a Disorder of carbohydrate absorption and transport; is a Nephropathy secondary to a storage or other metabolic disease; is a Syndromic genetic cataract; is a Syndromic cataract
